# regulation of Golgi inheritance

Organism: Sus scrofa
Source: Gene Ontology annotations
Aspect: biological process
Evidence codes: IEA electronic annotation

Any process that modulates the rate, frequency or extent of Golgi inheritance. Golgi inheritance is the partitioning of Golgi apparatus between daughter cells at cell division.

Genes annotated directly (2):
- MAP2K1 (mitogen-activated protein kinase kinase 1): involved in, IEA
- MAP2K2 (mitogen-activated protein kinase kinase 2): involved in, IEA

Identifier: GO:0090170
Parent terms: is a regulation of Golgi organization
Regulates: regulates Golgi inheritance
